Bifidobacterium breve: curated Gene Ontology annotations
Source: UniProt-GOA
Evidence codes: EXP inferred from experiment

extracellular region (cellular component, GO:0005576)
- P94248 (Bifunctional beta-D-glucosidase/beta-D-fucosidase): located in, EXP PMID:9063964

beta-D-fucosidase activity (molecular function, GO:0033907)
- P94248: enables, EXP PMID:8988633; enables, EXP PMID:9063964

beta-glucosidase activity (molecular function, GO:0008422)
- P94248: enables, EXP PMID:8988633; enables, EXP PMID:9063964
